Organism: Homo sapiens
Source: CellMarker 2.0
Tissue: Bone marrow
Condition: normal

Marker genes (2):
- CSF2RB (colony stimulating factor 2 receptor subunit beta): reported as CD131; experiment (PMID 31126997)
- CSF3R (colony stimulating factor 3 receptor): reported as CD114; experiment (PMID 31126997)

Cell type: Common myeloid progenitor cell, Bone marrow
Cell Ontology: CL:0000839
Papers: Identification of two distinct pathways of human myelopoiesis. Science immunology 2019 (PMID 31126997)
